Gene list: Mucopolysaccharidosis
Species: Homo sapiens
Database: Enrichr library Rare Diseases AutoRIF ARCHS4 Predictions
Set type: genes associated with a disease
Resource: https://amp.pharm.mssm.edu/geneshot/

Genes (200):
SLCO2B1, ZC3H12A, MAN2B1, AP5B1, EHBP1L1, OGFR, ANAPC2, TNFAIP2, SQSTM1, MOGS, PLEKHO1, PLEKHM2, EML3, ACP5, APH1A, NAGLU, FPR3, GRAMD1A, GAA, GPX1, FUCA1, RAB20, TNFRSF14, TGOLN2, CMKLR1,
MAPKAPK2, MOB3C, CD68, TNFRSF1B, SLC16A3, CYBA, CTSD, RAB5C, CTSH, SLC8B1, FAM20C, PRKCD, RXRA, PILRA, EMILIN2, ARHGEF11, LGALS9, RAB7B, TYMP, TPCN1, METRNL, PI4K2A, TPP1, PLXND1, PLD3,
SRC, MMP9, GNS, CTSA, CCR5, LGMN, VSIG4, ARHGAP31, SLC66A2, PKD2L1, PNPLA6, AMPD3, HMOX1, NPL, LHFPL2, TMEM127, STXBP2, HEXB, CHMP4B, FURIN, IFI30, STK40, AMDHD2, RAB35, ARAP1,
TREM2, VASP, AP5Z1, GPR84, NFKB2, FERMT3, TNFRSF1A, CTSZ, CD14, ABHD12, AP1B1, PIK3R5, GRINA, FOLR2, HCK, PLA2G7, CAPZB, ABCD1, PFKFB3, SIRPA, UNC93B1, NUCB1, CD163, CD4, SIGLEC9,
EFHD2, VAC14, IRF5, GM2A, SBNO2, NFKBIE, GNAI2, MINK1, RNH1, USF2, TRIM25, TLR2, BCL3, CHPF2, TNIP1, MGAT1, ICAM1, OSCAR, NPC2, PLAUR, SPI1, MVP, ENG, ARSA, PSAP,
SLC38A10, LAPTM5, IFNGR2, GRN, NINJ1, FTL, SDF4, CLCN7, SEPTIN9, LAMP1, GAK, CXCL16, NR1H3, FCGRT, CYBB, DPP7, TNFSF13, ZYX, RELB, SPHK1, STAT6, CAPG, RNASE1, ACP2, TFE3,
WDR81, LILRB2, CD81, CH507-9B2.1, TYROBP, PLEKHO2, CREG1, TBC1D2B, C1QA, SLC49A3, LRP10, CEBPB, TGFB1, ELF4, CTSB, FLVCR2, TSPAN4, C3AR1, TOM1, RAPGEF1, MYO9B, SQOR, CSF1R, TMEM259, C1QC,
CTSL, TICAM1, STAB1, RPS6KA1, SLC15A3, MMP19, TMBIM1, LILRB4, TNS3, PPP1R18, PIM3, TCIRG1, FTH1, SLC43A2, PPM1M, CLPTM1, EHD1, SIGLEC1, TLN1, ANXA11, CTDSP1, CCR1, ISY1-RAB43, CYP27A1, ARHGEF2
